GO term: gamma-tubulin binding
Species: Homo sapiens
Database: Gene Ontology annotations
Description: Binding to the microtubule constituent protein gamma-tubulin.
Identifier: GO:0043015
Synonyms: gamma tubulin binding
Parent terms: is a tubulin binding
Aspect: molecular function
Evidence codes: IBA biological aspect of ancestor; IDA direct assay; IEA electronic annotation; IPI physical interaction; ISS sequence or structural similarity

Genes annotated directly (20):
- ARHGEF7 (Rho guanine nucleotide exchange factor 7): enables, IDA PMID:27012601
- CDK5RAP2 (CDK5 regulatory subunit associated protein 2): enables, IDA PMID:29162697; IBA
- DIXDC1 (DIX domain containing 1): enables, IDA PMID:19375513
- BRSK1 (BR serine/threonine kinase 1): enables, ISS; IEA
- RAD51D (RAD51 paralog D): enables, IDA PMID:21276791
- MARK4 (microtubule affinity regulating kinase 4): enables, IDA PMID:14594945
- CPAP (centrosome assembly and centriole elongation protein): enables, IDA PMID:11003675
- TUBGCP3 (tubulin gamma complex component 3): enables, IDA PMID:9566969; IEA; IBA
- BLOC1S2 (biogenesis of lysosomal organelles complex 1 subunit 2): enables, IDA PMID:15381421; IBA
- PAK1 (p21 (RAC1) activated kinase 1): enables, IDA PMID:27012601
- RAB11FIP5 (RAB11 family interacting protein 5): enables, IDA PMID:11278501
- NEDD1 (NEDD1 gamma-tubulin ring complex targeting factor): enables, IBA
- OFD1 (OFD1 centriole and centriolar satellite protein): enables, ISS; IEA
- RACGAP1 (Rac GTPase activating protein 1): enables, IDA PMID:11085985
- B9D2 (B9 domain containing 2): enables, ISS; IEA
- CIMAP3 (ciliary microtubule associated protein 3): enables, IDA PMID:20643351; IEA
- BRCA2 (BRCA2 DNA repair associated): enables, IPI with TUBG1 PMID:17286961
- GIT1 (GIT ArfGAP 1): enables, IDA PMID:27012601
- DDX3X (DEAD-box helicase 3 X-linked): enables, IDA PMID:28842590
- NDRG1 (N-myc downstream regulated 1): enables, IDA PMID:15247272

Genes annotated directly: enables, IEA (6):
- CEP57 (centrosomal protein 57)
- CEP57L1 (centrosomal protein 57 like 1)
- CEP70 (centrosomal protein 70)
- FEZ1 (fasciculation and elongation protein zeta 1)
- LYN (LYN proto-oncogene, Src family tyrosine kinase)
- NDN (necdin, MAGE family member)

Genes annotated directly: enables, IEA; IBA (4):
TUBGCP5 TUBGCP2 TUBGCP6 TUBGCP4
